Disease: dermatopathia pigmentosa reticularis
Species: Homo sapiens
Database: Alliance of Genome Resources disease annotations
Description: An ectodermal dysplasia characterized by reticulate hyperpigmentation, noncicatricial alopecia, and onychodystrophy that has material basis in heterozygous mutation in the KRT14 gene on chromosome 17q21.2.
Identifier: DOID:0111342
Synonyms: DPR
Parent terms: is a autosomal dominant disease; is a ectodermal dysplasia; is a nail disease; is a Hyperpigmentation; is a Skin Neoplasms; is a alopecia
Evidence codes: IAGP association of genotype and phenotype

Associated genes (1):
- KRT14 (keratin 14): implicated, IAGP
